GOBP_OPSONIZATION
Mus musculus, MSigDB 2026.2.Mm, GO biological process

opsonization

Exact source: GO:0008228

Members (24):
- C2 (complement C2)
- C1ra (complement component 1, r subcomponent A)
- C3 (complement component 3)
- Cfp (complement factor properdin)
- Myo18a (myosin XVIIIA)
- C4bp (complement component 4 binding protein)
- Lbp (lipopolysaccharide binding protein)
- Masp1 (MBL associated serine protease 1)
- C1s1 (complement component 1, s subcomponent 1)
- Pla2g5 (phospholipase A2, group V)
- Cfh (complement component factor h)
- Mbl2 (mannose-binding lectin (protein C) 2)
- Colec11 (collectin sub-family member 11)
- Colec10 (collectin sub-family member 10)
- Masp2 (MBL associated serine protease 2)
- Zp3r (zona pellucida 3 receptor)
- Ptx3 (pentraxin related gene)
- Gzmk (granzyme K)
- Sftpd (surfactant associated protein D)
- Spon2 (spondin 2, extracellular matrix protein)
- C1s2 (complement component 1, s subcomponent 2)
- C1rb (complement component 1, r subcomponent B)
- Fcnb (ficolin B)
- Cd47 (CD47 antigen (Rh-related antigen, integrin-associated signal transducer))
